# Breast_Horlings10_183genes

Organism: Homo sapiens
Source: GeneSigDB
Tissue: Breast
Study organism: Human
Platform: Custom cDNA Array
Source paper: PMID 20068109, SuppTable41

SuppTable 4. One hundred eighty-four of 10 986 genes were located in genomic regions  identified by SIRAC  that were associated with a 70-gene good prognosis signature.

Genes (171):
AARS1, ADCY7, ADCYAP1, AMFR, ANTXR2, AP1G1, ARL2BP, ATAD2, ATMIN, ATP13A3, ATP6V0D1, ATP8A1, BCAR1, BRD7, C11orf58, CACNA1D, CALB2, CBFB, CCNL2, CDH1, CDH11, CDH13, CDH3, CDH5, CENPN,
CES2, CFAP20, CFDP1, CHD9, CHTF8, CIAO2B, CIAPIN1, CKLF, CLEC3A, CLMB, CMC2, CMTM3, CMTR2, CNBP, COG4, COG8, COQ9, COX4I1, CPNE2, CREBZF, CTCF, CX3CL1, CXXC4, CYB5B, CYCS,
CYLD, DDX19A, DDX19B, DDX28, DHX38, DNAAF1, DNAJA2, DPEP3, DPH5, DPY19L4, DUS2, DYNC1LI2, EMC8, FA2H, FBXL14, FBXL8, FBXL9P, FCRL5, FSD2, FTO, GABARAPL2, GCSH, GFOD2, GINS2, GLG1,
GOT2, GSE1, GTF3A, HEATR3, HERPUD1, HGSNAT, HSBP1, HSD11B2, HSD17B2, IRX5, IST1, KARS1, KATNB1, KIAA0513, KLHL36, LDHD, LPCAT2, MAF, MAP9, MBOAT2, MBTPS1, MEAK7, MED22, MLYCD, MMP15,
MMP2, MON1B, MPHOSPH6, MT1E, MT1G, MT2A, NAE1, NDRG4, NETO2, NFAT5, NHLRC1, NLRC5, NOB1, NQO1, NTRK2, NUDT21, NUP93, NUTF2, OGFOD1, ORC6, PARD6A, PHF20L1, PHKB, PLCG2, PLCH2,
PLEKHG4, POLR2C, PRMT1, PRR19, PSMB10, PSMD7, PTAR1, RAB11A, RANBP10, RBL2, RIPOR1, RP5-892G19.1, RRAD, SDR42E1, SERBP1, SF3B3, SHCBP1, SIAH1, SLC12A4, SLC35E2A, SLC9A5, SNTB2, STK40, SURF2, TAT,
TBC1D23, TENT4B, TERF2IP, TFPI, TMEM201, TOX3, TPPP3, USB1, USP10, UTP4, VPS35, VPS4A, WDR36, WDR59, WFDC1, WWOX, ZDHHC1, ZDHHC7, ZFHX3, ZNF319, ZNF626
